Term: torsion dystonia 6
Species: Homo sapiens
Database: DISEASES (Jensen lab), knowledge channel; confidence from 1 to 5
Description: A generalized dystonia that is characterized by early-onset generalised dystonia typically involing the craniocervical region with spasmodic dysphonia that has material basis in autosomal dominant inheritance of heterozygous mutation in the THAP domain containing 1 gene (THAP1) on chromosome 8p11.
Identifier: DOID:0090039
Synonyms: DYT6; THAP1-RELATED DISORDER; Torsion dystonia adult onset mixed type
Parent terms: is a autosomal dominant disease; is a Dystonia Musculorum Deformans

Genes annotated directly (1):
- THAP1 (THAP domain containing 1): confidence 5, MedlinePlus
